Organism: Homo sapiens
Source: Enrichr library PanglaoDB Augmented 2021
Set type: marker genes of a cell type
Resource: https://panglaodb.se/

Genes (105):
KLK5 MUCL1 SPRR2G LY6D COL17A1 SLC10A6 SYT8 ALDH3B2 SPRR4 ADIRF KRT6C CALML5 GJB4 SPRR2D CST6 PLA2R1 SBSN RPTN IL20RA LGALS7 KPLCE IRF6 LCE2B LCE3D SDR16C5
MXRA5 DSG1 FXYD3 BDKRB2 PGLYRP3 NECTIN4 DSG3 EMP2 NUPR1 KRT6B PROM2 RNASE7 MGP KRT7 SERPINB4 EHF TACSTD2 KRT78 CLCA2 SPRR1A GJB3 KRT5 CRCT1 CNN1 KRT16
SERPINB5 S100A14 GSDMC LCE3E SPRR1B KRT14 FOXN1 AADACL2 SCGB2A2 WFDC5 IVL LCE6A FAM25A SLURP1 ANXA8 ANO1 TRIM29 POSTN SERPINB7 C6orf132 KRT15 SCEL KRT16P6 CDSN PKP1
OPRPN IL36R CALML3 SERPINB3 S100A7 SERPINB12 LGALS7B MYH11 LCE1C KRTDAP THBS1 LAMC2 PIP ANXA8L1 GJB5 KRT17 SPRR2E COL16A1 TP63 CWH43 DUOXA1 SERPINB13 ZNF750 ITGB6 KRT6A
KLK11 CLDN8 KPRP LIPK SPRR2A

Gene set: Salivary Mucous Cells
